Organism: Danio rerio
Source: Alliance of Genome Resources curated wild-type expression
Aspect: zebrafish anatomy

Genes expressed here (37):
- prnprs3 (prion protein, related sequence 3): (Larval:Days 7-13, RNA in situ) PMID:15654888
- slc17a7a (solute carrier family 17 member 7a): (Larval:Day 4, RNA in situ) PMID:18305245
- pax5 (paired box 5): (Hatching:Long-pec, RNA in situ) PMID:17013878
- svilc (supervillin c): (Adult, RT-PCR) PMID:27415442
- cep70 (centrosomal protein 70): (Pharyngula:Prim-5, immunohistochemistry) PMID:19254375
- gfi1ab (growth factor independent 1A transcription repressor b): (Adult, RNA in situ) PMID:16949838
- kars1 (lysyl-tRNA synthetase 1): (Adult, RT-PCR) PMID:23768514
- ca15a (carbonic anhydrase XVa): (Larval:Protruding-mouth, immunohistochemistry) PMID:28695384; (Hatching:Long-pec, immunohistochemistry) PMID:28695384; 1 more
- rsph9 (radial spoke head component 9): (Larval:Protruding-mouth, immunohistochemistry) PMID:27687975
- ctbp2a (C-terminal binding protein 2a): (Larval:Day 5, expression assay) PMID:26593130
- ift88 (intraflagellar transport 88 homolog): (Larval:Day 5, immunohistochemistry) PMID:24626987
- dre-mir-96 (microRNA 96): (Larval:Day 5, RNA in situ) PMID:15919954
- dre-mir-182 (microRNA 182): (Segmentation:14-19 somites, RNA in situ) PMID:20203184; (Segmentation:20-25 somites, RNA in situ) PMID:20203184
- whrnb (whirlin b): (Larval:Day 5, immunohistochemistry) PMID:24626987
- itga8 (integrin subunit alpha 8): (Pharyngula:Prim-5, immunohistochemistry) PMID:28883094
- get1 (guided entry of tail-anchored proteins factor 1): (Larval:Day 5, expression assay) PMID:26593130
- mir200a (microRNA 200a): (Larval:Day 5, RNA in situ) PMID:15919954
- ntrk2b (neurotrophic tyrosine kinase, receptor, type 2b): (Adult, immunohistochemistry) PMID:32806650
- zdhhc16b (zDHHC palmitoyltransferase 16b): (Larval:Protruding-mouth, RNA in situ) PMID:35753015
- nrxn3b (neurexin 3b): (Larval:Day 5, RNA in situ) PMID:39254120
- nrxn3a (neurexin 3a): (Larval:Day 5, RNA in situ) PMID:39254120
- ush1c (Usher syndrome 1C): (Larval:Day 5, immunohistochemistry) PMID:24626987
- smpx (small muscle protein X-linked): (Larval:Day 5, immunohistochemistry) PMID:32197943
- slc17a8 (solute carrier family 17 member 8): (Larval:Day 5, immunohistochemistry) PMID:18305245; (Larval:Protruding-mouth, RNA in situ) PMID:18305245
- ca2 (carbonic anhydrase 2): (Larval:Protruding-mouth, immunohistochemistry) PMID:28695384; (Larval:Day 5, immunohistochemistry) PMID:28695384; 1 more
- svila (supervillin a): (Adult, RT-PCR) PMID:27415442
- anos1b (anosmin 1b): (Adult, immunohistochemistry) PMID:17064968; (Larval:Day 5, immunohistochemistry) PMID:17064968
- dre-mir-183 (microRNA 183): (Larval:Day 5, RNA in situ) PMID:15919954; (Larval:Days 7-13, RNA in situ) PMID:15919954
- slc26a5 (solute carrier family 26 member 5): (Adult, immunohistochemistry) PMID:17272340
- pax2a (paired box 2a): (Pharyngula:Prim-5, RNA in situ) PMID:10572043
- atoh1a (atonal bHLH transcription factor 1a): (Hatching:Pec-fin, RNA in situ) PMID:22855815; (Pharyngula:Prim-15, RNA in situ) PMID:17166920
- synj1 (synaptojanin 1): (Larval:Day 5, RNA in situ) PMID:19424431
- clrn1 (clarin 1): (Larval:Protruding-mouth, immunohistochemistry) PMID:25365995; (Larval:Day 5, immunohistochemistry) PMID:26180195
- anos1a (anosmin 1a): (Adult, immunohistochemistry) PMID:17064968; (Larval:Day 4, immunohistochemistry) PMID:17064968
- s100s (S100 calcium binding protein S): (Larval:Protruding-mouth, RNA in situ) PMID:35753015
- adgrv1 (adhesion G protein-coupled receptor V1): (Larval:Day 5, immunohistochemistry) PMID:24626987
- pcdh15a (protocadherin-related 15a): (Larval:Day 4, immunohistochemistry) PMID:25114259; (Pharyngula:Prim-5, immunohistochemistry) PMID:28883094; 4 more

Further genes annotated to more specific terms (56):
atf5b, atoh1b, atp2b1a, bdnf, cacna1da, calm1b, capgb, cc2d2a, cd74a, cfap68, cldnb, ctbp2l, ddt, dkk2, dla, dlb, dld, dmxl2, emx2, etfa, eya1, fgf10a, fgf3, fscn2b, fthl28,
gmds, grxcr1a, hcn1, ift46, jag2b, kcnn1b, lhfpl5a, lhfpl5b, macf1a, myo6b, myo7aa, notch1a, otofa, pcsk5a, pdzd7a, pdzd7b, pou4f3, pvalb8, rltgr, s100t, seta, setb, sox2, tectb, tekt3,
tmc2a, tmc2b, tomt, trpv4, ush1ga, wu:fb60e10

Structure: hair cell
Hair cell is a mechanoreceptor cell that is sensitive to movement of the hair-like projections (stereocilia and kinocilia) which relay the information centrally in the nervous system.
Identifier: ZFA:0009366
Synonyms: hair cells
Parent terms: is a mechanoreceptor cell
Child terms with annotated genes: hair cell posterior macula (9); hair cell anterior macula (20); immature hair cell anterior macula (5); immature hair cell posterior macula (2); tether cell (1); auditory receptor cell (6); neuromast hair cell (49)
